LAMTOR1
Homo sapiens, miEAA, miRTarBase mature

microRNAs (36):
hsa-miR-548am-3p, hsa-miR-4251, hsa-miR-519d-3p, hsa-miR-548z, hsa-miR-548aq-3p, hsa-miR-548aj-3p, hsa-miR-526b-3p, hsa-miR-548ah-3p, hsa-miR-548j-3p, hsa-miR-17-5p, hsa-miR-4495, hsa-miR-1183, hsa-miR-519b-3p, hsa-miR-548x-3p, hsa-miR-6806-5p, hsa-miR-93-5p, hsa-miR-3200-5p, hsa-miR-548bb-3p, hsa-miR-519a-3p, hsa-miR-6761-5p, hsa-miR-106b-5p, hsa-miR-548ae-3p, hsa-miR-519c-3p, hsa-miR-6792-5p, hsa-miR-20a-5p,
hsa-miR-3613-3p, hsa-miR-106a-5p, hsa-miR-548ac, hsa-miR-548d-3p, hsa-miR-20b-5p, hsa-miR-4329, hsa-let-7c-5p, hsa-miR-646, hsa-miR-548h-3p, hsa-miR-16-5p, hsa-miR-539-5p
